L-lysine transmembrane transporter activity
Candida parapsilosis CDC317, Gene Ontology annotations

Enables the transfer of L-lysine from one side of a membrane to the other. L-lysine is 2,6-diaminohexanoic acid.

Identifier: GO:0015189
Parent terms: is a basic amino acid transmembrane transporter activity; is a L-amino acid transmembrane transporter activity
Aspect: molecular function
Evidence codes: IEA electronic annotation

Genes annotated directly (3):
- AVT4 (Avt4p): enables, IEA
- CPAR2_403640 (uncharacterized protein): enables, IEA
- CPAR2_808640 (uncharacterized protein): enables, IEA
